Organism: Schizosaccharomyces pombe
Source: PomBase single-locus phenotype annotations

Genes whose perturbation gives this phenotype (5):
- ned1 (lipin, phosphatidate phosphatase Ned1): ned1-1 (amino_acid_mutation, Not assayed or wild type, microscopy) PMID:12376568
- pap1 (DNA-binding transcription factor, oxidative stress-responsive Pap1/Caf3): pap1-C259S (amino_acid_mutation, Not assayed or wild type, microscopy) PMID:23525001; pap1-C259S,C290S (amino_acid_mutation, Not assayed or wild type, microscopy) PMID:23525001; pap1-C290S (amino_acid_mutation, Not assayed or wild type, microscopy) PMID:23525001
- rgf1 (RhoGEF family guanine nucleotide exchange factor Rgf1): rgf1delta (deletion, microscopy) PMID:39509469
- sin1 (MAP kinase-interacting protein Sin1): sin1delta (deletion, cell growth assay) PMID:10428959
- srk1 (MAPK-activated protein kinase Srk1): srk1delta (deletion, microscopy) PMID:12080074; srk1+ (wild_type, Overexpression, microscopy) PMID:12080074

Phenotype: normal protein localization to nucleus during cellular response to oxidative stress
A cell phenotype observed in the vegetative growth phase of the life cycle in which the localization of a protein to the nucleus is normal (i.e. indistinguishable from wild type) during a cellular response to oxidative stress.
Identifier: FYPO:0001789
Synonyms: normal protein localisation to nucleus during cellular response to oxidative stress; normal protein localization to nucleus during cellular response to oxidative stress during vegetative growth; normal protein localization to nucleus during oxidative stress; normal protein localization to nucleus during oxidative stress response
Parent terms: is a normal protein localization to nucleus during vegetative growth
Child terms with annotated genes: normal protein localization to nucleus during cellular response to DEM (1)
